Disease: Ellis-van Creveld syndrome
Species: Homo sapiens
Database: GenCC gene-disease validity submissions
Identifier: MONDO:0009162

Genes (6):
- EVC (EvC ciliary complex subunit 1): strong (autosomal recessive, Labcorp Genetics (formerly Invitae)) PMID:10700184 PMID:17024374; definitive (autosomal recessive, Myriad Women's Health); supportive (autosomal recessive, Orphanet) PMID:18947413 PMID:19744229; strong (autosomal recessive, PanelApp Australia) PMID:23220543; 2 more
- EVC2 (EvC ciliary complex subunit 2): definitive (autosomal recessive, Ambry Genetics); strong (autosomal recessive, Labcorp Genetics (formerly Invitae)) PMID:225500 PMID:17024374; definitive (autosomal recessive, Laboratory for Molecular Medicine); definitive (autosomal recessive, Myriad Women's Health); 3 more
- PRKACA (protein kinase cAMP-activated catalytic subunit alpha): supportive (autosomal recessive, Orphanet) PMID:33058759
- DYNC2LI1 (dynein cytoplasmic 2 light intermediate chain 1): supportive (autosomal recessive, Orphanet) PMID:26130459
- PRKACB (protein kinase cAMP-activated catalytic subunit beta): supportive (autosomal recessive, Orphanet) PMID:33058759
- GLI1 (GLI family zinc finger 1): supportive (autosomal recessive, Orphanet) PMID:28973407
